hsa-miR-659
Homo sapiens, Harmonizome dataset TargetScan Predicted Conserved microRNA Targets

microRNA 659. microRNAs (miRNAs) are short (20-24 nt) non-coding RNAs that are involved in post-transcriptional regulation of gene expression in multicellular organisms by affecting both the stability and translation of mRNAs. miRNAs are transcribed by RNA polymerase II as part of capped and polyadenylated primary transcripts (pri-miRNAs) that can be either protein-coding or non-coding. The primary transcript is cleaved by the Drosha ribonuclease III enzyme to produce an approximately 70-nt stem-loop precursor miRNA (pre-miRNA), which is further cleaved by the cytoplasmic Dicer ribonuclease to generate the mature miRNA and antisense miRNA star (miRNA*) products. The mature miRNA is incorporated into a RNA-induced silencing complex (RISC), which recognizes target mRNAs through imperfect base pairing with the miRNA and most commonly results in translational inhibition or destabilization of the target mRNA. The RefSeq represents the predicted microRNA stem-loop. [provided by RefSeq, Sep 2009] (NCBI Entrez Gene Database, 724029)

Link: http://www.targetscan.org/cgi-bin/targetscan/vert_70/targetscan.cgi?mirg=hsa-miR-659
Set type: microRNA
Association: target gene-microRNA associations predicted using conserved miRNA seed sequences
Measurement: association by computational motif search

Genes (687):
CDK19, CBFA2T2, CXXC5, PIK3C2A, SOCS7, ADSS2, CLINT1, CDH8, FAM107B, ADIPOR2, TIMM23, MAP7, NRG4, LYSMD2, DUSP1, SYT12, STMP1, CLVS1, SLC9B2, INSIG1, SLC36A3, NAP1L1, CRIM1, IRX3, RNF6,
PRUNE1, ENTPD4, FGF12, FAT1, SPATS2, RGS6, AUTS2, NRIP3, SLC30A7, NRBF2, DNAJC6, LYVE1, ATAD2B, RAB27A, ARPP21, ZPBP2, CSNK2A2, CORO2A, USP31, BDNF, PCSK1, SLC35F1, FGF18, OXSR1, TNFRSF19,
OPN3, GTF2H1, BRAF, GLCCI1, MAPK9, ARAP3, NLK, NCAPG, HIC1, CDH26, ACOX1, SOCS2, MAGI2, RPL22, PAK6-AS1, KALRN, PSMF1, ZNF507, PWWP3B, GAD1, ZNF746, SCML2, NRK, SLC39A10, GDE1,
ATP8B2, IRS2, FBXW2, PIGT, COG6, ERF, SLC35F3, PPP1CB, MYPN, BEST3, PRKG1, ENOX2, DTNA, ZNF200, CAPZA1, GMEB2, RAC1, PANK3, STIM1, SLC30A4, EIF4E, TRAM1, ALDH3A2, SRSF10, GPRC5B,
ZBTB21, SCML1, TIPRL, CNOT6L, TOR1AIP2, PDK3, INHBB, CREBRF, LRRC1, SLC25A24, HOXA11, ZNF148, SMARCC1, JAKMIP2, DGCR8, KBTBD3, EBNA1BP2, NSUN5, NRAS, TRERF1, CSGALNACT1, TMEM156, ANKRD13C, LIN28B, CERKL,
ARHGEF10, TUBB2B, PYGO2, PARP16, TBK1, FGD6, LSM14B, HOMEZ, CDKL2, UQCC3, SNRK, DESI1, FBXO10, ARL4C, JADE1, CD28, SDC1, KIF1B, DEPDC1, ANKH, FRMD6, EEF2K, PPM1K, MATCAP2, RFXANK,
MICOS10, RABEP2, SMARCD2, ABI1, SPTBN1, DOCK9, ACVR1C, UBE2N, CIPC, IKZF1, ARMC1, CDK13, NAP1L5, CACNB4, NCOR2, LMNTD2, CCNY, NOTCH2, LDLRAP1, LRRC41, DYRK2, RMDN3, NUMBL, MID1IP1, CACNG2,
BMF, HIF1AN, GCC2, ITM2C, CTNND1, ALKBH5, CLCN4, KDM4A, NAA15, DYNC1LI2, CCAR2, SLC12A2, MRTFB, ANTXR2, JOSD1, EYA3, LDAH, PFN2, USP9Y, ADRA2C, ZBED5, ACSL1, RANBP9, GRIA4, ITGB5,
CCDC25, WNK1, SORL1, PCGF2, ZFHX3, FMN1, TFDP2, AMIGO2, ARHGEF37, LCP1, PHLPP2, GDNF, MYO5A, NSFL1C, PPARGC1B, VIP, TCF7L2, PLEC, S1PR3, THAP4, PURA, ATL2, NSMAF, HBP1, RAB5C,
SNX7, SLC12A5, MTUS1, DNAJC21, GNPNAT1, NELFA, ZFHX4, IGFBP3, GLG1, OTUD3, FOXP1, SLC25A25, FNBP1, DNAJB4, ZMYM5, CITED4, POU2F1, SNX9, OGDHL, DPP8, ZFHX2, TNFAIP8, GAL3ST3, RAD23B, FMNL2,
MAGT1, TP53INP2, HPCAL4, ATG2B, LGR6, RIMKLA, PAIP2B, CNTN3, ABCC1, LRP8, CPNE8, LDLRAD4, TMEM201, MOSMO, ARK2N, PTPN9, PRDM6, PTP4A2, ATN1, KLHL9, NRG3, SCRIB, CCDC50, BACE1, PLA2R1,
GORASP2, SH3BGRL2, MTMR10, ZNF354A, EMB, SMIM13, SLC35B3, ARHGEF12, RAB11FIP2, SHISA2, DCC, DDHD1, AKIRIN1, TESK2, LCOR, RALGPS2, GJA3, RNF10, ATP1B1, COL15A1, TMEM181, COPS2, HSPB8, KLHL18, FOXO1,
MIR1915HG, STXBP5L, CTNNA1, UBE3C, PAX7, RALBP1, CPT1A, RP2, CERS2, WASF2, CPLX4, ABHD3, ARPC5, SLC18A2, CCNG1, CCNJ, RANBP17, COL1A1, LATS1, H2AC15, SHISAL1, UBE2J2, SULT4A1, PARG, LRRN3,
DPF3, SNW1, SRRM4, NR2F6, ALAD, PAK2, IFRD2, IGF2R, RHOBTB1, RASSF8, PPAT, POU2F2, FBXL3, AHR, SGMS2, ARF6, SACS, PLEKHA2, PIAS3, NEDD4L, PHF21A, SRCIN1, ZSWIM6, ONECUT1, SDK2,
ZCCHC8, CACNG3, ZMIZ1, TBC1D2B, ZFP36L2, CPEB1, DYNLT1, BAZ2A, LIN28A, MIER3, AFF3, OTUD5, NR1D2, ANKRD13A, NFATC1, SIX4, RNF111, RER1, LURAP1L, LEP, SSR1, NXPE3, VCP, GET4, CSNK1G1,
DIO2, YBX3, TSC22D2, CABLES2, HLCS, RBFOX3, FLRT3, PMP22, FBN1, AP1S3, SLC39A14, PLEKHA8, LHX1, WIPF3, ADD2, FREM2, PBX1, LRRTM3, GRSF1, TEAD1, AP3B1, DYNLL2, CORO1C, ZC3H12A, TOMM70,
NPTX1, LRFN1, ITGB4, BICD2, ENTPD5, STK3, NOX4, ANO1, GFRA2, BCL6, SLC31A2, MEF2D, USP37, DIAPH2, SP3, CDV3, CMTR2, CHST15, GOT2, LMNB2, ZNF319, ALPL, PHF19, LRRTM4, TRIM39,
AP1S2, CREBL2, FAF2, STAC, HIGD1A, RNF24, FAM193B, HIC2, DEDD, TRPM7, PRDM1, ARX, DHX40, EML6, PDS5B, PABPC1L2B, MAP1A, NR2E1, REST, ANKRD28, DCP2, FSTL1, RBSN, PABPC1L2A, ARHGEF2,
ARFGEF2, MTHFD2, RREB1, YPEL1, M6PR, SH2B3, HAS3, FNIP1, CHMP1B, TBL1X, ANO3, REM2, NEDD4, DDHD2, ARNT, CYFIP2, GREB1, PDCL, PIK3R3, FAM219A, PSEN1, PCSK2, KIAA1549, MEF2C, NAPB,
CARM1, LHX5, ANKRD40, RAB8A, EDEM3, RBMS3, VANGL1, ARHGAP5, FAR1, TLK1, SLC9A1, STARD13, TTC28, ZNF280D, KLF9, ADAMTS2, IGF2BP2, SERTAD3, NEGR1, MAFG, SETD1B, KIF1C, PGRMC2, PLBD2, KMT2C,
RANBP2, UHMK1, RILPL1, ZKSCAN1, KCTD9, BRD4, GSKIP, JDP2, SORT1, KCMF1, CLCN5, TP53INP1, CACNB1, ITPKC, CSNK1A1, PALM2AKAP2, CTTNBP2NL, RPS6KA2, CCSER2, ACVR1B, NAV2, SEC23IP, NEUROG2, KCNA1, PITPNM2,
ZDHHC20, EIF4EBP2, WSCD1, NFAT5, RHOQ, SLC25A53, HDAC5, STX16, SZRD1, DLX3, NFIX, LCORL, SERBP1, GABRB2, MBNL1, MGAT1, SPTY2D1, FOXP2, OTUD7B, UBXN7, B3GALNT2, BCLAF1, PUS10, DOK6, ISLR2,
BTBD7, FRYL, DLG3, FOXP4, MAML3, MDGA2, EFCAB14, KCNK3, PAPPA, KDM7A, LARP1, TGFBR3, RYBP, MAGI1, TPD52, UBASH3B, STX7, TRAM2, DNAL1, SIK3, TCF4, IKZF4, ARHGEF6, CHM, TMCC1,
ADAM11, GATC, CRHR1, QKI, SHC3, CCNT2, TBCEL, RABGEF1, HK2, MINDY2, LPGAT1, SPTLC2, HUNK, MCTP2, FAM199X, CREBZF, CPEB2, RAB11FIP4, HIPK2, DCLK1, RICTOR, SLC31A1, SMAD4, MEX3A, PLEKHM3,
HIPK1, PI4K2A, WBP1L, MARCHF1, ZNF618, HCFC2, USP46, ONECUT2, ENTPD7, A1CF, AMMECR1, CNNM1, RMND5A, LYRM2, SOX1, BAHD1, CDC42BPA, USP9X, RASSF3, GSK3B, KCTD12, EVI5L, DCUN1D5, SHANK2, HMG20A,
CCND2, MTMR3, PRTG, DCP1A, C11orf87, MYOCD, VEZF1, METTL8, OTULINL, ARHGAP39, MAP3K2, RORA, OSBPL3, BBX, SDK1, ZNF236, KCNJ2, PTGR3, MFAP3L, TNKS, NUFIP2, SMC1A, ERBIN, GPAM, FOXN3,
MAF, SYT9, EPCIP, TNRC6B, IFFO2, SAP30L, PLXNA4, BICRAL, TFAP2B, PTAR1, SLC38A12, GRIK3, ZBTB41, UBE2R2, ZBTB39, ITPRIPL2, TET3, PURB, SHROOM4, TMTC1, ANKRD52, FRMPD4, RAB8B, YPEL2, TAB3,
UNC5D, JADE2, RUNX1T1, JPT2, AAK1, CREB5, CBX7, AFF2, NFASC, SLC39A9, ATP2B2, KCNQ3
